Abnormal macular morphology
Homo sapiens, DisGeNET, all sources

UMLS: C4520679
Class: Anatomical Abnormality

Score 0.1 to 0.3 (27):
USH2A, EDN3, EDNRB, LRP5, MITF, MT-CO1, MT-CO2, MT-CO3, MT-ND1, MT-ND4, MT-ND5, MT-ND6, MT-TF, MT-TH, MT-TL1, MT-TQ, MT-TS1, MT-TS2, MT-TW, NDP, OAT, SMPD1, SOX10, FZD4, DPM1,
COG1, EPG5

Score below 0.1, mostly text-mined (3):
KCNMA1, PAX2, PLXNA2
